GO term: structural constituent of chromatin
Species: Saccharomyces cerevisiae S288C
Database: Gene Ontology annotations
Description: The action of a molecule that contributes to the structural integrity of chromatin.
Identifier: GO:0030527
Parent terms: is a structural molecule activity
Aspect: molecular function
Evidence codes: IBA biological aspect of ancestor; IEA electronic annotation

Genes annotated directly (1):
- HHO1 (histone H1): enables, IEA

Genes annotated directly: enables, IEA; IBA (10):
HTZ1, HHF2, HTB1, HTA2, HTB2, HHF1, CSE4, HTA1, HHT2, HHT1
